ganglioside GM1 binding
Mus musculus, Gene Ontology annotations

Binding to ganglioside GM1.

Identifier: GO:1905573
Parent terms: is a carboxylic acid binding; is a ganglioside binding
Aspect: molecular function
Evidence codes: IEA electronic annotation; ISO sequence orthology; ISS sequence or structural similarity

Genes annotated directly (3):
- Epdr1 (ependymin related 1): enables, IEA; ISO
- Psap (prosaposin): enables, ISO
- Rtn4r (reticulon 4 receptor): enables, ISS; IEA; ISO
